# photoperiodism

Organism: Gallus gallus
Source: Gene Ontology annotations
Aspect: biological process
Evidence codes: IBA biological aspect of ancestor

Any process that results in a change in state or activity of an organism (in terms of movement, secretion, enzyme production, gene expression, etc.) as a result of detection of, or exposure to, a period of light or dark of a given length, measured relative to a particular duration known as the 'critical day length'. The critical day length varies between species.

Genes annotated directly (1):
- AANAT (aralkylamine N-acetyltransferase): involved in, IBA

Further genes annotated to more specific terms (14):
- SIK1 (salt inducible kinase 1)
- LOC395100 (cryptochrome 4)
- FBXL21 (F-box and leucine rich repeat protein 21)
- USP2 (ubiquitin specific peptidase 2)
- ATOH7 (atonal bHLH transcription factor 7)
- PER2 (period circadian clock 2)
- OPN5 (opsin 5)
- PER3 (period circadian clock 3)
- ID2 (inhibitor of DNA binding 2, HLH protein)
- CRY2 (cryptochrome circadian regulator 2)
- PPP1CC (protein phosphatase 1 catalytic subunit gamma)
- BHLHE40 (basic helix-loop-helix family member e40)
- CRY1 (cryptochrome circadian regulator 1)
- PPP1CA (protein phosphatase 1 catalytic subunit alpha)

Identifier: GO:0009648
Synonyms: response to day length; response to night length; response to photoperiod
Parent terms: is a response to light stimulus
Child terms with annotated genes: entrainment of circadian clock by photoperiod (14)
